Organism: Homo sapiens
Source: Enrichr library CellMarker Augmented 2021
Set type: marker genes of a cell type
Resource: http://biocc.hrbmu.edu.cn/CellMarker/

Genes (101):
A2M, ADCYAP1R1, ADGRF5, ADGRL4, ANGPTL2, APCDD1, APLNR, AQP1, AQP4, ARHGEF15, ASXL3, ATP1A2, BAALC, BGN, C1QTNF5, CACNA1C, CADM3, CD34, CDH5, CHL1, CHRDL1, CLEC14A, CNRIP1, CX3CL1, CYYR1,
DPYSL3, EDNRB, EFS, ELN, ENPP2, ERG, FAM107A, FAM13C, FBXL7, FGD5, FHL5, FREM1, FRZB, FXYD6, GJA4, GPRC5B, IGFBP5, IL33, ISLR, ITGA9, JAM2, KALRN, KCNIP1, KDR, KIT,
LDB2, MAP6, MAPK10, MEGF10, NDN, NFASC, NTRK2, NYNRIN, PCDH17, PDGFRA, PDZRN4, PLP1, PLPPR4, PREX2, PROM1, PTN, PTPRD, PTPRT, RAMP2, RASL12, RCAN2, RGS5, RGS7BP, RHOJ, ROBO4,
RUNX1T1, SCN4B, SEMA6D, SERPING1, SGIP1, SHISA6, SHROOM4, SLC6A1, SORBS1, SORBS2, SPARCL1, STMN2, TCEAL5, TCEAL7, TCF4, TEK, THSD7A, THY1, TMEM132C, TMEM178A, TRIL, TSPAN11, TSPAN7, VWF, ZNF423,
ZNF521

Set: Progenitor cell:Bone Marrow
